Relations of Homo sapiens ITM2B in MSigDB transcription factor motif sets, through Pathway Commons

ITM2B has its expression controlled by ATF3; ATF4; FOXA1; JUN; MAFG; NFE2; NFE2L2; POU2F1; VDR.